GO term: primary palate development
Species: Rattus norvegicus
Database: Gene Ontology annotations
Description: The process whose specific outcome is the progression of a primary palate over time, from its formation to the mature structure.
Identifier: GO:1903929
Synonyms: primary palate process development
Parent terms: is a roof of mouth development
Aspect: biological process
Evidence codes: ISO sequence orthology

Genes annotated directly: acts upstream of or within, ISO (4):
- Bbs7 (Bardet-Biedl syndrome 7)
- Hand2 (heart and neural crest derivatives expressed 2)
- Ift88 (intraflagellar transport 88)
- Tgfb3 (transforming growth factor, beta 3)
